# APEX1 K562

Organism: Homo sapiens
Source: ENCODE eCLIP, as collected in the RBP Gene Set Collection v1.0
Content: genes whose RNA carries reproducible eCLIP peaks of the protein in the named cell line

Bound RNAs (96):
FLVCR2, LIMD1-AS1, MIR20A, HBE1, SPAG1, H2AC12, MIR17HG, CACNA2D4, CTC1, TRIM28, MIR142, RNA5SP387, ELF2, PTPRJ, RNA5SP161, OAZ1, SNHG20, MAZ, FLJ46284, EGFL7, B4GAT1-DT, CCDC26, MIR18A, CRKL, SEC14L1,
ATP5F1B, RPS6, CLASP1, HBG2, USB1, MIR451A, MXD1, CDH1, ZNF536, RAB3GAP1, OR51B5, RNA5SP259, ZNF767P, CDK5R2, RPL5, MIR23A, KMT2E, SNRNP27, MUC16, MIR142HG, HNRNPD, ERCC1, ZFHX3, USP33, MIR320A,
IFITM1, FZD3, KIAA1217, TUBA1C, NAP1L4, B3GALT1-AS1, GCNT1, PID1, LUC7L2, LINC01623, IGF2, RYR2, IMMP2L, MIR17, VMP1, ODR4, DAZAP1, KCTD2, AIM2, STAG3L5P-PVRIG2P-PILRB, PRP4K, MIR146B, VEGFA, FMC1, COX8A,
MIR21, SCARNA16, TIMP4, MORF4L1, ACTB, CLIC1, CYC1, ILRUN, MYO9A, CRACD, PRKCA, RNA5SP429, TXNIP, MIR126, C10orf95-AS1, KPNA2, POLG-DT, MIR19A, TCF12, COL22A1, MIR23AHG
